Organism: Mus musculus
Source: Enrichr library Allen Brain Atlas
Set type: genes expressed above or below the brain average in a brain structure
Resource: http://www.brain-map.org/

Up-regulated or higher (301):
Abat, Abhd8, Acly, ADH1C, Agbl2, Agr3, Ak7, Aldh5a1, Allc, Amigo2, Ampd3, Ankrd24, Ankrd34b, Ankrd6, Antkmt, Aqp1, Arhgap12, Arhgef15, Ascc1, Atg2b, Atxn7l1, Auh, Bbs4, Bbx, Bcam,
Bltp1, C14ORF166, C19ORF44, C1qb, C2ORF40, Cab39l, Camp, Carmil3, Castor2, Ccdc61, Ccl28, Cct4, Cd180, Cd3e, Cdh22, Cdh5, Cdh8, Cdhr4, Cds2, Cgref1, Chrna5, Chrna7, Chsy1, Clcn5, Cldn1,
Cntnap4, Colgalt1, Comtd1, Corin, Crat, Crip3, Ctbp2, Gip, Cul4b, Dbh, Ddt, Ddx3y, Decr2, Dgat1, Dgka, Dgkq, Dll1, Dnai3, Dnajc12, Drc11, Dsc2, Dtna, Dynlt4, Ece2, Egflam,
Eif4ebp3, Elavl2, Elovl6, Emx2, En1, Enpp5, Eogt, Ero1a, Esr2, Fabp1, Fam184a, Fam193a, Fam76b, Fan1, Fdft1, Fgd5, Fgfr3, Fign, Fndc8, Foxj1, Gabpa, Gad1, Gad2, Gcsh, Get1,
Gfral, Ghrl, Gng5, Got1l1, Gp1bb, Gpc5, Gpld1, Gpr149, Gpr171, Gprc5c, Gucy2c, Gucy2f, H2az2, Hdac10, Hdac3, Hdac6, Hk1, Hoxc9, Hsd17b12, Hspa12b, Htr1a, Icmt, Idh1, Ift70b, Inpp5f,
Insig1, Irx2, Irx4, Iscu, Ism1, Itih3, Kcnh8, Kcnj13, Kctd8, Kif26a, Klhl1, Krt4, Krt84, Lamp3, Lax1, Lctl, Lhfpl3, Lrrc24, Lrrc36, Lrrc43, Lrrc46, Manba, Maoa, Maob, Map4k2,
Mapk15, Marchf8, Mastl, Mccc1, Mcrip1, Meig1, Mepe, Mrpl35, Mthfd2l, Mvd, Mybph, Myom3, NAT6, Nbr1, Nhlh2, Nlrc4, Nmb, Nme1, Nol7, Nsdhl, Nsfl1c, Ntrk1, Nubp2, Nucb1, Nup210,
Oat, Odf4, Or52b4, Or52d1, Otp, P4htm, Parn, Pax3, Pax7, Pbx3, Pbxip1, Pcdh11x, Pdgfrl, Pgam1, Pgrmc2, Phb1, Pkib, Plekhg4, Plod2, Pnma8b, Polr3k, Pou2af3, Prkn, Prmt2, Prpf40b,
Psma6, Psme1, Tns1, Pygo1, Rac3, Rag2, Rassf8, Rbm3, Rbm4, Rbms3, Rgs5, Rhoc, Rimklb, Rln3, Rnf111, Rnf166, Rnh1, Rpl37a, Rps17, Rragb, Samd3, Sanbr, Saxo4, Cd36, Scrib,
Sdad1, Sec24a, Selenon, Sema6c, Sergef, Serpinb7, Serpinf1, Skap2, Slc10a4, Slc16a12, Slc17a8, Slc18a2, Slc22a3, Slc24a5, Slc2a1, Slc30a4, Slc32a1, Slc39a11, Slc45a2, Slc6a1, Slc6a2, Slc6a4, Slc72a1, Slit2, Smad5,
Smyd3, Snrpd2, Snrpd3, Snx32, Snx6, Sox2, Spag16, Spag4, Spag6, Spata18, Spata24, Spg7, Srp19, Steap4, Susd2, Sycp2, TAZ, Tcn2, Tcta, Tekt1, Tff3, Tgfbr2, Timm17b, Tjp3, Tmco1,
Tmem117, Tmem204, Tmem212, Tmem41b, Tnfsf13, Tnfsf18, Tph2, Trim66, Trp53, Tsc1, Tspan32, Tspan6, Ttc12, Ttc34, Tubgcp3, Ucn, Umod, Usp19, Vapb, Vcam1, Vit, Zbtb2, Zbtb4, Zdbf2, Zfpm2,
Zscan29

Down-regulated or lower (300):
Gdnf, Fam110a, Rnps1, Polr1f, Prr5, Limk1, Tcap, Ccdc157, Gpr34, Yipf7, Extl3, Mab21l3, Cgrrf1, Sele, Dhx32, Slc23a1, Bcdin3d, Fabp6, Ip6k3, Tagln2, Cnksr1, AIM1, Sh2d4b, Lenep, Slc12a4,
Tesk2, Nol11, C15ORF48, Abca12, Il13, Zbtb8a, CYP4A22, Lca5l, Hscb, Mical1, Sack1e, Tssk2, Pou4f3, Zcchc24, Gnrhr, Il17rd, Sfxn2, Zfp14, Tal2, Satl1, Fcrl1, Heyl, Alpi, Haus7, Mettl22,
Vmo1, Myo1f, Riiad1, Vma22, Yipf4, Plekhf1, Fndc7, Kif18a, Phf21a, Lnx2, Vrk2, Sun5, Ms4a1, Camk1d, Slc17a3, Npl, Cstf2t, Cdca7, Cpt1b, Commd5, Asb10, Ttc8, Stox1, Ptgr1, Zscan20,
Sycn, C1ORF162, Dsc1, C1ORF53, Tktl2, Gtsf1l, Dnm2, Cdca5, Reep4, Anpep, Clca1, Usp15, Gbp4, Krt25, F2rl1, Gpx6, Sowahd, Cxcl13, SERHL2, Phtf1, Ccdc9, Mid1, Lipm, ZNF334, Parp2,
Lipk, Rnf213, Il18, Derl2, Tap1, Riok2, Pdzk1, Icam2, Plxnd1, Zfp36, Cdkl3, Tbx19, Gpr20, Orc5, Mrgprx1, Gtf2a2, Large2, Twf1, Osmr, Mccc2, Fam98a, Tiam2, Nek7, Rangrf, Usp43,
Nt5dc2, Uba1, LOC728637, Smc5, Crlf1, Nudt13, Zwilch, Asb11, Slc30a8, Il36g, Lrp4, Pxk, Crabp2, Fgf6, Fbxl18, Lcp2, Cd96, Stxbp2, Egln3, Tmem17, Pros1, Dcbld1, Hsd17b1, Tec, Arhgap30,
Arid3a, Itprid1, Clrn1, Fzd1, Gpn2, Ube2w, Sash3, Rcc1, Cysltr2, Apoh, APOBEC3B, Apof, Cwc15, Mrps18c, Mzt1, Tmcc3, Vps54, Reep6, Itgam, Rpl27, Nadsyn1, CCDC169-SOHLH2, Il5, Nanp, Noc4l,
Ccr5, Cep290, Col7a1, C1ORF123, Ccdc73, Tcl1, Guca2b, Cenpm, Trib2, Eif4ebp2, Thbs1, Ly96, Klhl10, Clca2, Adam2, Il31ra, Ccs, Hs2st1, Fbp1, Nmi, Golga4, Cd302, Zfp467, Spaca1, Trim54,
Or10a2, Igf2bp2, Mtmr2, Dmrt1, Or52b2, Hycc2, Ift122, Sdr9c7, Lhx6, Usp1, Get4, Mgam, Phtf2, Pdss2, Gpr87, Dctpp1, Arpp19, C14ORF79, Bmp2k, Atp23, Slc50a1, Lcn8, Pdcd1lg2, Ddx46, Cdc20,
Pfas, Gphb5, Ftsj1, Plpp5, OR11L1, Lepr, Zbtb8b, Lrrc66, Pkd1l3, Il1a, Or51f2, Oxgr1, Gna15, Tmem128, OR1I1, Rnaseh2b, Sost, Serpina6, Ripk1, A1cf, Fbxl20, Nlrc3, Cdhr5, Ung, Rps6kb1,
Eif6, Clhc1, Plekha4, Polr2h, Cpa1, Nxnl1, Cwc27, Sertad1, Rpap2, Gtf2e2, Krt7, Aadat, Cxcl17, CXORF57, Gabra5, Tbc1d10a, Haus1, Grk1, Lyg2, Ankrd2, Ace2, Kif2c, Parp9, Txnrd2, Zdhhc4,
Tor1b, Il36b, Epo, Ccdc154, Pop1, Il17f, ZNF705A, Sds, Zpld1, Klk8, Ano2, Sec14l3, C19ORF40, Triap1, C6ORF15, Lipi, Bet1l, Hus1b, Esrp2, Cwf19l1, Syngr4, Phkg1, Ypel1, Adamts13, Gmppb

Set: r1 part of dorsal raphe nucleus
